icosahedral viral capsid
Homo sapiens, Harmonizome dataset COMPARTMENTS Text-mining Protein Localization Evidence Scores

The protein coat that surrounds the infective nucleic acid in some virus particles; the subunits are arranged to form an icosahedron, a solid with 20 faces and 12 vertices. Icosahedral capsids have 12 pentamers plus 10(T-1) hexamers, where T is the triangulation number. Tobacco satellite necrosis virus has such a capsid structure. (Gene Ontology, GO_0019030)

Set type: cellular component
Association: protein-cellular component associations from automated text-mining of biomedical literature
Measurement: association by text-mining

Genes (75):
- GSTM1 (glutathione S-transferase mu 1)
- MRPL58 (mitochondrial ribosomal protein L58)
- CD3D (CD3 delta subunit of T-cell receptor complex)
- ZMYND10 (zinc finger MYND-type containing 10)
- SEMG1 (semenogelin 1)
- OR1L1 (olfactory receptor family 1 subfamily L member 1)
- SH2D3A (SH2 domain containing 3A)
- ZNF185 (zinc finger protein 185 with LIM domain)
- GLYATL1 (glycine-N-acyltransferase like 1)
- F11R (F11 receptor)
- TXNL4B (thioredoxin like 4B)
- AP1M2 (adaptor related protein complex 1 subunit mu 2)
- AP2M1 (adaptor related protein complex 2 subunit mu 1)
- CLPS (colipase)
- SH2D3C (SH2 domain containing 3C)
- PPT2 (palmitoyl-protein thioesterase 2)
- KRAS (KRas proto-oncogene, GTPase)
- TFF3 (trefoil factor 3)
- NUPR1 (nuclear protein 1, transcriptional regulator)
- CTSL (cathepsin L)
- GYPA (glycophorin A (MNS blood group))
- TNFSF4 (TNF superfamily member 4)
- PRAMEF20 (PRAME family member 20)
- GP5 (glycoprotein V platelet)
- C1orf174 (chromosome 1 open reading frame 174)
- CD79A (CD79a molecule)
- ARMC9 (armadillo repeat containing 9)
- SLC36A4 (solute carrier family 36 member 4)
- GPX2 (glutathione peroxidase 2)
- GPR176 (G protein-coupled receptor 176)
- SLC10A3 (solute carrier family 10 member 3)
- AK7 (adenylate kinase 7)
- SUGP1 (SURP and G-patch domain containing 1)
- SETX (senataxin)
- SP6 (Sp6 transcription factor)
- CYP21A2 (cytochrome P450 family 21 subfamily A member 2)
- FRY (FRY microtubule binding protein)
- AHSG (alpha 2-HS glycoprotein)
- S100A10 (S100 calcium binding protein A10)
- PDCD1 (programmed cell death 1)
- PRRC2A (proline rich coiled-coil 2A)
- ACADM (acyl-CoA dehydrogenase medium chain)
- RERE (arginine-glutamic acid dipeptide repeats)
- PIP (prolactin induced protein)
- SOS1 (SOS Ras/Rac guanine nucleotide exchange factor 1)
- MAD2L2 (mitotic arrest deficient 2 like 2)
- AGL (amylo-alpha-1,6-glucosidase and 4-alpha-glucanotransferase)
- IFITM3 (interferon induced transmembrane protein 3)
- LYZ (lysozyme)
- HDAC11 (histone deacetylase 11)
- GTF3A (general transcription factor IIIA)
- GYPE (glycophorin E (MNS blood group))
- FRS2 (fibroblast growth factor receptor substrate 2)
- SRPRA (SRP receptor subunit alpha)
- CNTN1 (contactin 1)
- KLK11 (kallikrein related peptidase 11)
- RNASE1 (ribonuclease A family member 1, pancreatic)
- SLC5A7 (solute carrier family 5 member 7)
- GSTA3 (glutathione S-transferase alpha 3)
- GPANK1 (G-patch domain and ankyrin repeats 1)
- GSTA2 (glutathione S-transferase alpha 2)
- GSTA4 (glutathione S-transferase alpha 4)
- GSTA1 (glutathione S-transferase alpha 1)
- BAIAP2 (BAR/IMD domain containing adaptor protein 2)
- ASPN (asporin)
- SERPINA2 (serpin family A member 2 (gene/pseudogene))
- NBPF10 (NBPF member 10)
- MADCAM1 (mucosal vascular addressin cell adhesion molecule 1)
- NPTN (neuroplastin)
- IGHV3-30 (immunoglobulin heavy variable 3-30)
- CTSS (cathepsin S)
- CD2 (CD2 molecule)
- DYNLT1 (dynein light chain Tctex-type 1)
- CTSB (cathepsin B)
- CNOT2 (CCR4-NOT transcription complex subunit 2)
